Organism: Homo sapiens
Source: SynGO expert annotations, shown on human orthologs

Genes annotated directly (2):
- CPLX1 (complexin 1): (Intact tissue, Cultured neurons, RNAi / shRNA, Whole-cell patch clamp) PMID 22284181
- EPB41L1 (erythrocyte membrane protein band 4.1 like 1): (Intact tissue, Cultured neurons, RNAi / shRNA, Over-expression, Confocal, Whole-cell patch clamp, Western blot, IP + WB/MSMS) PMID 19503082

Synaptic term: regulation of exocytic insertion of neurotransmitter receptor to postsynaptic membrane
Identifier: GO:0099145
Parent terms: under exocytic insertion of neurotransmitter receptor to postsynaptic membrane
